Organism: Candida albicans SC5314
Source: Gene Ontology annotations
Aspect: biological process
Evidence codes: IGI genetic interaction

Genes annotated directly (1):
- HST6 (ATP-binding cassette alpha-factor transporter): acts upstream of or within, IGI with SGD:S000001692 PMID:9489670

GO term: peptide pheromone export
The directed movement of a peptide pheromone out of a cell by a secretion or export pathway used solely for the export of peptide pheromones.
Identifier: GO:0000770
Parent terms: is a nitrogen compound transport
Child terms with annotated genes: peptide pheromone export by transmembrane transport (1)
